Organism: Homo sapiens
Source: Harmonizome dataset DISEASES Experimental Gene-Disease Association Evidence Scores
Set type: disease
Association: gene-disease associations by integrating evidence from experimental studies
Measurement: genetic association by data aggregation from genome-wide association and other genetic association studies

Genes (127):
GALNT3, MEPE, FAM3C, LRP5, CTNNB1, HROB, FUBP3, JAG1, KCNMA1, SMG6, CIMIP6, AKAP11, CLCN7, WNT4, AXIN1, MPP7, MARK3, HOXC4, HOXC6, WNT16, DHH, RPS6KA5, IDUA, COLEC10, DNM3,
TNFSF11, MEF2C, WLS, NME8, GPR141, KLHL42, RPS12, LEKR1, SEM1, DCDC1, SOX9, MAPT, SUPT3H, GPATCH1, TNFRSF11B, CPED1, INSIG2, PDXDC1, TRHR, USF3, CPN1, CCDC170, PKDCC, TMEM263, SFRP4,
FMN2, ALDH7A1, ANAPC1, ARHGAP1, ABCF2, CRHR1, SPTBN1, ESR1, GLYAT, C2orf69, HDAC5, SOST, ADAMTS18, RSPO3, MECOM, RAP1A, LIN7C, MIMS1, TBC1D8, SP7, NRG1, ADGRV1, XKR9, NR5A2, PLCL1,
FAR1, OSBPL1A, SOX6, ERC2, DLG2, CKAP5, IBSP, TOP2B, DOK6, CTNNBL1, LMX1A, NGLY1, TNFRSF11A, KCNC2, TGFBR3, IL1RAP, FRMD4B, TMEM182, CDH2, IL21R, BMS1, PARP4, UMOD, NPY, ZNF518B,
PLCB1, CNTNAP2, RBMS3, POSTN, CTNNA2, CASKIN2, VAMP1, PHACTR1, CADM1, HK2, PDK1, FGF14, SLC9A2, KCNH8, SCG2, IL12B, UBR3, PLD5, LINC03041, HSPA13, TCOF1, KIAA1217, SAXO1, ETV5, TBX20,
FREM1, PABPC4L

Gene list: bone resorption disease
A bone remodeling disease that results in an abnormal decrease of bone density or mass. (Human Disease Ontology, DOID_0080011)
